regulation of nitric oxide metabolic process
Pseudomonas aeruginosa PAO1, Gene Ontology annotations

Any process that modulates the frequency, rate or extent of the chemical reactions and pathways involving nitric oxide, nitrogen monoxide (NO), a colorless gas only slightly soluble in water.

Identifier: GO:0080164
Parent terms: is a regulation of metabolic process
Regulates: regulates nitric oxide metabolic process
Child terms with annotated genes: regulation of nitric oxide biosynthetic process (1)
Aspect: biological process
Evidence codes: IBA biological aspect of ancestor; IMP mutant phenotype

Genes annotated directly (2):
- PA0779 (ATP-dependent protease): involved in, IMP PMID:18043907
- PA3697 (hypothetical protein): involved in, IMP PMID:18043907; IBA

Further genes annotated to more specific terms (1):
- PA1195 (hypothetical protein)
